Organism: Macaca mulatta
Source: Gene Ontology annotations
Aspect: biological process
Evidence codes: IBA biological aspect of ancestor; IEA electronic annotation

Genes annotated directly (3):
- MYRF (myelin regulatory factor): involved in, IEA; IBA
- MYRFL (myelin regulatory factor like): involved in, IBA; IEA
- TMPRSS2 (transmembrane serine protease 2): involved in, IEA; IBA

Genes annotated directly: involved in, IEA (16):
PCSK2, AFG3L2, CTSL, CASP4, DHH, FXN, PIDD1, SHH, SPRTN, IHH, CASP6, F12, PISD, FAM111A, PCSK9, HJV

GO term: protein autoprocessing
Processing which a protein carries out itself. This involves actions such as the autolytic removal of residues to generate the mature form of the protein.
Identifier: GO:0016540
Parent terms: is a protein processing
